ZNF536 (zinc finger protein 536)
Homo sapiens, ChEA3, ARCHS4 co-expression library

Content: the 300 genes whose expression follows the factor's most closely across public RNA-seq samples

Co-expressed genes (300):
DPYSL5, MAP2, CRMP1, FEZ1, TUBA1A, TRIM2, NREP, NCAM1, MLLT11, TUBB2B, NRXN3, TAGLN3, RTN1, MAGED4B, CLASP2, NAP1L3, CDK5R1, FZD3, RUFY3, STMN1, GSTA4, KIF1B, USP11, INA, NOVA1,
GNG2, FNBP1L, GRIA4, ELAVL4, SOX11, ATAT1, STOX2, PKIA, PFN2, MAPK10, ST8SIA2, SYT11, CTNNA2, CSRNP3, APLP1, SEPTIN3, ACTL6B, TTC3, STMN4, RBFOX2, RTN3, REEP1, CDH2, JPT1, PNMA2,
GNAO1, FXYD6, TUBB3, TUBB2A, POU3F4, GRIA1, PAK5, TMSB15A, PDZRN4, NSG2, SLC32A1, SCN3A, POU3F3, ELAVL2, PTPRD, MAPT, SRCIN1, ANK2, ADGRL3, TCF4, GAD1, NDRG4, MAGED4, CLIP3, AUTS2,
TCEAL7, CLVS2, TMEM35A, ABI2, BRSK2, DPYSL2, PNMA8A, ENO2, KIF21A, KIDINS220, MYT1L, NMNAT2, CEP170, PHYHIPL, PNMA1, DNAJC6, NXPH1, APBB1, KIF3C, DCLK2, STXBP1, KIF5A, CNTNAP4, KIF1A, ARHGAP21,
ZC2HC1A, NPAS3, GNG3, KIAA0408, ZNF532, DCLK1, JAKMIP2, ATCAY, ARNT2, KIF5C, FUT9, PPFIA2, PCDHB2, NBEA, MAP1B, SMIM18, SEPTIN4, SNAP91, DPYSL4, CTNND2, MAPK8, CADM2, VSTM2A, ERMN, MAGED1,
TMEM59L, RAB3A, SLAIN1, TERF2IP, PREPL, NFASC, AGAP1, PRRT2, RAB3C, SCHIP1, STMN2, B3GAT1, SOX4, ADD2, WSB1, ELAVL3, PAK3, GPM6B, GPM6A, UCHL1, APC, NRXN2, TMOD2, APBA2, RUNX1T1,
SLCO1A2, MAGI2, SLC6A1, CCDC88A, ANK3, MOBP, AKAP6, NGRN, PDE1A, ATP9A, PJA1, JPH4, FAM131B, MTCL3, MACROH2A2, CACNG7, LRRC49, PLP1, SV2A, CADM4, CELF5, KBTBD6, MYEF2, QKI, LSAMP,
MSANTD3-TMEFF1, CELF3, ROBO1, HSDL1, AMPH, HPCAL4, BEX4, DRAXIN, KALRN, BASP1, SERINC1, KLHL7, GAP43, BEX1, KLC1, MARCKSL1, CLCN4, DLX5, NOVA2, NAPB, FAT3, ANKRD46, RUFY2, CKB, DLGAP1,
YWHAQ, MVB12B, CNTN2, ADGRB3, SLITRK1, SGIP1, GDI1, CELF4, MARCHF6, PGM2L1, EPHA5, OPALIN, CAMTA1, SCN3B, SLC4A8, EFR3B, CHRNB2, GDAP1L1, ARHGEF9, MBP, NSG1, MOG, MAP6, RIMS1, MTURN,
MAPK8IP1, RIMS3, WDR47, LANCL1, BSN, MATCAP1, TPPP, APBA1, SVOP, ABAT, SCN2A, RAB6B, GDAP1, EN2, NR2F1, TUBB4A, PCDH9, DCX, CADM3, BLCAP, TMEM178B, PPP2R2B, TRIM36, KCNQ2, SSBP2,
PSD3, NEGR1, CADM1, POU3F2, ZIC1, TMSB15B, TMEFF2, REEP2, SRRM3, RCN2, PAFAH1B3, ATP6V0A1, TMEM151B, RBFOX1, RPL12, ERC2, RUNDC3B, CNTFR, PEX5L, KIAA1549, CDO1, CHL1, SHC3, SULT4A1, NRXN1,
DLG2, CARNS1, SOX1, NOL4, DYNC1I2, SLC16A14, TUB, MORN4, FAXC, NUDT11, DACH1, PURG, CCP110, SRGAP3, KIF3A, CORO2B, ANKS1B, CCDC184, GRM3, TTLL7, NTM, PIANP, ATP1A3, MAGEH1, MAPK8IP2
